# PMC5982776 F4

Organism: Homo sapiens
Source: Enrichr library PFOCR Pathways 2023
Set type: genes read from a pathway figure of a published paper
Resource: https://pfocr.wikipathways.org/

Genes (17):
ATM, ATR, BID, COP1, FAS, GAL, GNAL, IGF1, IGFBP3, PERP, PIGA, PSAP, PTEN, RAX, SIAH1, TSC2, USP46

Study: PMC5982776
